Organism: Homo sapiens
Source: Enrichr library ENCODE Histone Modifications 2015
Set type: genes marked by a histone modification in a cell type, from ChIP-seq
Resource: http://genome.ucsc.edu/ENCODE/downloads.html

Genes (2000):
A4GALT, AAAS, ABHD14B, ABHD18, ABI3BP, ABT1, ACAA1, ACACA, ACAD8, ACBD5, ACOT2, ACOT8, ACP2, ACP6, ACSF2, ACTG1, ACTR6, ACY1, ADA, ADAM19, ADAM23, ADAMTS13, ADCY4, ADI1, ADRB1,
ADSL, AFAP1L1, AFG1L, AFMID, AGA, AGBL3, AGBL5, AGGF1, AHI1, AHI1-DT, AIFM1, AKIP1, AKR1A1, ALAS1, ALDH3A2, ALG10, ALG10B, ALG12, ALG2, ALG3, ALG5, ALG6, ALG8, ALG9, ALKBH2,
ALKBH3, ALKBH4, ALKBH6, AMIGO2, AMN1, AMZ2, ANAPC2, ANGEL1, ANGPTL5, ANGPTL7, ANKAR, ANKRD13A, ANKRD18B, ANKRD26, ANKRD30BL, ANKRD34A, ANKRD36, ANKRD36B, ANKZF1, ANTKMT, ANXA3, AP4B1, AP4E1, APEH, APOBEC3D,
APOBEC3F, ARAP3, ARG2, ARGFXP2, ARHGAP33, ARHGAP4, ARID3A, ARL10, ARL13A, ARL2, ARL2-SNX15, ARL2BP, ARL3, ARL4D, ARL6IP4, ARMC2, ARMC7, ARMCX2, ARMCX4, ARMCX6, ARMH3, ARRB2, ARSA, ASB16-AS1, ASB8,
ASCC1, ASCC2, ASL, ASNS, ASTE1, ATF6B, ATG16L2, ATG4D, ATG9A, ATP10D, ATP13A2, ATP1A1-AS1, ATP5F1A, ATP5ME, ATP5PD, ATP6V0A1, ATP6V0E2, ATP6V1F, ATP8B2, ATP9A, ATPAF2, ATRIP, ATXN7L2, ATXN7L3, AUNIP,
AUP1, AVEN, B3GLCT, B4GALT2, B4GALT4, BABAM1, BABAM2, BAD, BAMBI, BANF1, BAP1, BBOF1, BBS1, BBS12, BBS2, BBS5, BBS7, BCAM, BCAT2, BCDIN3D, BCKDHA, BCL2L12, BCL7C, BCL9, BEND3,
BEND7, BEX3, BEX4, BIVM-ERCC5, BLTP1, BLVRA, BMERB1, BNIP1, BOLA3, BOLA3-DT, BORCS7, BORCS7-ASMT, BORCS8, BORCS8-MEF2B, BPHL, BPNT1, BRAP, BRCA1, BRCC3, BRD3OS, BRF2, BRME1, BRMS1, BRMS1L, BRWD1,
BRWD1-AS1, BST2, BTF3L4, BTN2A2, C12orf43, C14orf93, C16orf95, C17orf75, C19orf25, C19orf47, C1orf50, C1orf74, C1RL, C1RL-AS1, C21orf91, C2CD2L, C2orf42, C2orf76, C3orf18, C6orf147, C8orf48, C9orf78, CAB39L, CABYR, CALCOCO2,
CAMTA2, CAPG, CAPN5, CASD1, CBARP, CBFA2T2, CBR1, CBY1, CC2D1A, CCDC122, CCDC124, CCDC138, CCDC142, CCDC15, CCDC167, CCDC169, CCDC169-SOHLH2, CCDC180, CCDC22, CCDC25, CCDC28A, CCDC32, CCDC57, CCDC61, CCDC68,
CCDC71, CCDC87, CCL2, CCN2, CCND3, CCNE2, CCNG2, CCNL2, CCNQ, CCPG1, CCS, CD24, CDC25C, CDC45, CDCA3, CDK11A, CDK11B, CDK19, CDK5RAP3, CDKL1, CDKL3, CDKN2A, CDPF1, CEBPD, CENATAC,
CENPH, CENPI, CENPM, CENPP, CEP104, CEP128, CEP131, CEP162, CEP19, CEP41, CEP57, CETN3, CETN4P, CFAP36, CFAP418, CGAS, CHAC1, CHAF1B, CHCHD10, CHCHD4, CHEK2, CHFR, CHKA, CHKB, CHKB-CPT1B,
CHLSN, CHML, CHMP4A, CHRNA5, CHTF18, CIAO3, CIB1, CIBAR1, CIDECP1, CIRSR, CISD1, CIT, CLBA1, CLCN2, CLHC1, CLN3, CLPTM1L, CMC4, CMTM4, CNKSR3, CNNM4, CNPPD1, CNPY4, COA3, COG6,
COG7, COMMD1, COMMD4, COMMD6, COMMD7, COMMD8, COMMD9, COPS7A, COQ3, COQ5, COQ6, COQ7, COX10, COX14, COX15, COX5B, COX6B1, CPNE3, CPPED1, CPSF4, CPT1A, CREB3L4, CREBL2, CRELD2, CRIPT,
CRPPA, CRTC1, CRYL1, CSF2RB, CSTF2, CSTPP1, CTBS, CTC1, CTNNBIP1, CTNS, CTSA, CUEDC2, CUL9, CWF19L1, CXCL1, CXCL2, CXCL3, CXCR4, CYB5R1, CYBA, CYP2U1, CYYR1, D2HGDH, DAW1, DBI,
DBNDD1, DBT, DCDC1, DCLRE1B, DCPS, DCTN3, DDIT3, DDX11, DDX12P, DDX19A, DDX28, DDX51, DECR1, DECR2, DELE1, DEMA1, DENND2B, DEPDC5, DFFB, DGCR6L, DGKE, DGKQ, DHFR, DHODH, DHRS12,
DHRS4, DHRS7B, DHTKD1, DHX37, DISC1, DLAT, DLG4, DLGAP1-AS1, DMAC2L, DMAP1, DNAH3, DNAI7, DNAJB5, DNAJB9, DNAJC16, DNAJC18, DNAJC24, DNAJC27, DNAJC27-AS1, DNAJC4, DNAJC9, DNAJC9-AS1, DNAL1, DNAL4, DNLZ,
DNPH1, DNTTIP1, DOCK5, DOLK, DPCD, DPH2, DPH3, DPH6, DPP3, DPRXP4, DPYSL2, DRC10, DRC4, DSCC1, DSN1, DTD2, DTX3L, DUS1L, DUS2, DUS3L, DUSP18, DUSP3, DXO, DYNC2I1, DYNC2I2,
DYNC2LI1, DYNLT2, DYNLT2B, DYNLT3, DZIP1L, EARS2, EBAG9, EBLN3P, ECH1, ECHS1, ECSIT, EDEM2, EDF1, EEF1AKMT3, EEF2KMT, EEFSEC, EFCAB6, EFEMP2, EFHC1, EFL1, EGR1, EID2B, EIF1AD, EIF2B1, EIF2B3,
EIF2D, EIF3I, EIF3K, ELMOD2, ELMOD3, EMC1, EMC3, EME2, EMG1, ENGASE, ENO2, ENTPD5, ENTPD7, EOLA1, EOLA2, EP400P1, EPB41, EPB41L5, EPCIP-AS1, EPM2A, ERAP2, ERCC4, ERGIC3, ERI3, ERLIN2,
ERMAP, ERMARD, ERMP1, ERVK13-1, ESCO2, ESR2, ESS2, ETF1, ETFB, ETFRF1, EVI2B, EVL, EXO1, EXO5, EXOG, EXOSC8, EXT2, FAABTP, FAHD1, FAHD2A, FAM110D, FAM135A, FAM161B, FAM216A, FAM220A,
FAM221A, FAM234A, FAM3A, FAM50A, FAM50B, FAM76A, FAM76B, FAM86HP, FAM89B, FAM8A1, FAN1, FANCB, FANCD2, FANCE, FASTKD1, FBXL6, FBXO17, FBXO21, FBXO31, FBXO43, FCSK, FDX2, FECH, FERRY3, FHIP2B,
FICD, FIGNL1, FIS1, FITM2, FKBP11, FKBP15, FKBP7, FKBP9, FKTN, FLAD1, FLJ21408, FLJ30679, FLOT2, FLYWCH2, FMR1-AS1, FNDC4, FOS, FRA10AC1, FRG1BP, FRS3, FST, FTH1, FTL, FZD8, GAA,
GABPA, GADD45B, GALNS, GAREM1, GATAD1, GATB, GBGT1, GBP1, GCAT, GCC2, GCDH, GCSH, GDE1, GDF11, GDPGP1, GEMIN2, GEMIN6, GET3, GGA3, GIMAP2, GINS4, GIPC2, GJB7, GK, GK5,
GLE1, GLI4, GLMN, GLMP, GLUD1, GLYCTK, GM2A, GMIP, GMPPA, GMPS, GNPDA1, GNPTAB, GOLGA1, GOLT1B, GON7, GOT1, GPAM, GPC2, GPER1, GPHRA, GPN3, GPR137, GPR150, GPR18, GPR3,
GPRASP3, GPS1, GPS2, GRAMD1C, GRB14, GRINA, GRIPAP1, GRN, GSS, GSTA4, GSTK1, GSTT1, GTF2F1, GTF2H2C, GTF2H2C_2, GTF2H3, GTF3C1, GTF3C3, GTF3C6, H1-10, H1-10-AS1, H1-4, H2AC15, H2AC17, H2AC7,
H2BC10, H2BC17, H2BC7, H2BC9, H3C10, H3C4, H3C6, H3C8, H4C12, H4C16, H4C5, H4C9, H6PD, HACD2, HAGH, HARS1, HARS2, HAUS1, HAUS5, HCG25, HDAC8, HDDC3, HECTD3, HELQ, HELZ2,
HEMK1, HERC2, HERC3, HEXIM2, HIBADH, HIC2, HINT2, HIP1, HIRIP3, HMBS, HMCES, HMG20B, HMGCL, HMOX1, HMOX2, HOXD1, HPDL, HPS4, HROB, HS1BP3, HSCB, HSD17B10, HSD17B11, HSD17B7P2, HSPA12B,
HSPA1L, HSPBAP1, HSPBP1, HTR2B, HTRA2, HYOU1, HYPK, ID1, IDH3B, IDNK, IDUA, IFI27, IFI44, IFITM3, IFT172, IFT22, IFT27, IFT43, IFT52, IFT81, IFT88, IGFBP1, IGHMBP2, IL10RB, IL17D,
IL32, IL6, IMMP2L, IMPA1, ING4, INO80B, INO80B-WBP1, INO80E, INPP5B, INPP5K, INTS15, INTS3, INTU, IPMK, IQCE, IRAK1BP1, IRAK2, IRAK4, IRF2BPL, IRF3, IRF7, IRF9, IRGQ, ISG15, ITGA10,
ITPA, ITPRIPL1, JMJD7, JMJD7-PLA2G4B, JMJD8, JOSD2, KARS1, KAT14, KAT2A, KAT6B, KBTBD8, KCTD11, KCTD13, KCTD15, KCTD17, KCTD18, KCTD2, KCTD7, KDELR3, KDM1B, KHDC1, KIAA0930, KIF26A, KIF7, KIFAP3,
KLC4, KLHDC3, KLHDC8B, KLHL12, KLHL17, KLHL23, KLHL24, KLHL27, KMT2D, KMT5C, KRABD3, KRI1, KRT10-AS1, KRT18, KRT7, KRTCAP2, L2HGDH, L3MBTL2, LACC1, LACTB, LAMA3, LAMTOR2, LANCL1, LARS2, LBX2,
LDAF1, LDAH, LDHAL6B, LDOC1, LEKR1, LENG1, LETMD1, LGALS8-AS1, LGMN, LIG1, LIG3, LIMA1, LINC-PINT, LINC00115, LINC00265, LINC00339, LINC00685, LINC02693, LINC02908, LINC02915, LIPT1, LOC100128881, LOC100129794, LOC100130581, LOC100130992,
LOC100131733, LOC100133091, LOC100133445, LOC100133957, LOC100134868, LOC100144603, LOC100272228, LOC100288069, LOC100288432, LOC100289341, LOC100289561, LOC100302640, LOC100302650, LOC100306951, LOC100379224, LOC100499484, LOC100499489, LOC100505666, LOC100505687, LOC100506046, LOC100506083, LOC100506469, LOC100506660, LOC100506668, LOC100506874,
LOC100507240, LOC100507462, LOC100507466, LOC100507589, LOC100616530, LOC100630923, LOC100859930, LOC144438, LOC147804, LOC148413, LOC150197, LOC150776, LOC158376, LOC201651, LOC284385, LOC284440, LOC284801, LOC285074, LOC339803, LOC344595, LOC375190, LOC375295, LOC387723, LOC389906, LOC391322,
LOC400236, LOC401022, LOC401397, LOC440288, LOC441242, LOC554206, LOC595101, LOC641298, LOC641367, LOC642361, LOC642846, LOC643837, LOC645166, LOC645513, LOC646851, LOC678655, LOC728554, LOC728743, LOC728752, LOC729156, LOC729609, LOC729678, LOC729799, LOC729852, LOC730091,
LOC96610, LPCAT3, LRFN3, LRFN4, LRRC28, LRRC41, LRRC46, LRWD1, LSM3, LTA4H, LURAP1, LYRM2, LYRM7, LYSET, LYSMD1, LZIC, LZTR1, MAGED1, MAGEH1, MALT1, MAMLD1, MAN1B1, MAN2A2, MAN2B1, MAN2B2,
MAP1LC3B, MAP2, MAP2K5, MAP3K10, MAP3K11, MAP3K13, MAP4K2, MAPK3, MAPKAP1, MBLAC1, MBLAC2, MCAT, MCCC1, MCCC2, MCEE, MCOLN1, MCRIP2, MDH1, MEAK7, MECR, MED16, MED18, MED24, MED29, MEGF8,
METTL1, METTL17, METTL21A, METTL26, METTL27, METTL2A, MGC2752, MGC72080, MIB2, MICAL2, MIDN, MIEN1, MIGA2, MINDY1, MIR1-2, MIR1248, MIR125A, MIR1282, MIR136, MIR185, MIR22, MIR26B, MIR3136, MIR3146, MIR3180-1,
MIR3180-2, MIR330, MIR337, MIR3609, MIR3687, MIR377, MIR3944, MIR4269, MIR432, MIR4516, MIR4519, MIR4646, MIR4657, MIR4676, MIR4683, MIR4690, MIR4707, MIR4741, MIR4745, MIR4749, MIR4757, MIR4762, MIR497HG, MIR548G, MIR564,
MIR575, MIR589, MIR618, MIR629, MIR637, MIR663A, MIR663B, MIR665, MIR744, MIR762, MIR92B, MIR937, MIR938, MIR99B, MIRLET7E, MKNK1, MLLT6, MMAA, MMACHC, MMD, MND1, MOAP1, MOGS, MOSPD2, MPC1,
MPHOSPH10, MPI, MPP3, MPPE1, MPV17, MRE11, MRI1, MRNIP, MRPL10, MRPL11, MRPL2, MRPL21, MRPL28, MRPL34, MRPL4, MRPL41, MRPL46, MRPL53, MRPL54, MRPL58, MRPL9, MRPS11, MRPS12, MRPS15, MRPS18C,
MRPS21, MRPS23, MRPS24, MRPS34, MRPS7, MRTO4, MSH3, MSRB1, MT1E, MT1L, MTCP1, MTFMT, MTFP1, MTFR2, MTHFSD, MTIF2, MTMR14, MTOR, MTRF1, MUTYH, MXD1, MYCBP, MYG1, MYH7B, MYL12B,
MYL6B, MYLK-AS1, MYO19, MZT2A, MZT2B, N4BP2, NABP2, NAGPA, NAP1L5, NAT14, NAT9, NAXE, NBEAL1, NBPF15, NBPF3, NBR2, NCR3LG1, NDRG3, NDST2, NDUFA1, NDUFA3, NDUFA7, NDUFAF1, NDUFAF8, NDUFB7,
NDUFS7, NDUFS8, NECAB3, NEK11, NEMP1, NEU1, NEU3, NEURL2, NFKBIB, NFKBIZ, NGDN, NHLRC1, NHSL3, NICOL1, NIPSNAP1, NIPSNAP2, NIT1, NIT2, NKAPP1, NKIRAS1, NLRC5, NMNAT1, NMRAL1, NNAT, NOC4L,
NOL8, NOTCH2, NOVA1, NOX5, NPHP3, NPHP3-ACAD11, NPHP3-AS1, NPRL3, NQO2, NR1D1, NR1H3, NR2C2AP, NRBP2, NRG3, NRROS, NRSN2, NSL1, NSMCE1, NSMCE3, NSMF, NT5C3B, NTHL1, NUBP2, NUBPL, NUCB1,
NUCB2, NUDT11, NUDT12, NUDT13, NUDT16, NUDT16L1, NUDT18, NUDT22, NUP188, OARD1, OAZ3, ODR4, OLMALINC, OPA3, OPHN1, OPTN, ORC1, OSBPL1A, OSBPL7, OSGEPL1, OSTM1, OTUD6B, OXNAD1, P3H1, P4HA2,
P4HA3, PABIR3, PABPC4L, PAF1, PAFAH2, PAK6, PAN2, PARN, PARP10, PARP11, PARP14, PARP6, PARP9, PARS2, PASK, PAXBP1, PBX2, PCCB, PCDH9, PCED1A, PCGF1, PCIF1, PCOTH, PCYOX1, PCYOX1L,
PCYT2, PDCD2L, PDIK1L, PDXDC1, PDXDC2P, PEMT, PER1, PES1, PET100, PEX1, PEX10, PEX11B, PEX16, PEX39, PEX6, PEX7, PFAS, PFDN2, PGAM1, PGM2L1, PGM5P2, PHB2, PHC1, PHF1, PHF11,
PHKA1, PHLPP2, PIERCE2, PIGA, PIGB, PIGF, PIGH, PIGK, PIGM, PIGW, PIGX, PIGY, PIH1D1, PIK3CB, PIK3R2, PILRB, PIM1, PIM2, PJA1, PKD1, PKMYT1, PLA2G12A, PLA2G6, PLAU, PLCXD2,
PLD3, PLEK2, PLEKHA5, PLEKHA6, PLEKHF1, PLEKHG4, PLEKHM1P1, PLEKHM3, PLGRKT, PLIN3, PLPP6, PLPPR2, PLSCR3, PLXNB3, PMM1, PMS2P1, PMS2P4, PMVK, PNMA2, PODNL1, POLD4, POLDIP2, POLE, POLH, POLL,
POLM, POLR1H, POLR2G, POLR2H, POLR2I, POLR2J3, POLR2J4, POLR3G, POLR3GL, POLR3K, POLRMT, POM121, POM121C, POP4, POP5, PORCN, PPCDC, PPCS, PPIL3, PPIL6, PPOX, PPP1R12B, PPP1R3D, PPP1R7, PPP2R3B,
PPP2R5B, PPP6R2, PQBP1, PRDX2, PRDX5, PRIM1, PRKAB1, PRORSD1P, PRPF31, PRPF38A, PRTFDC1, PRUNE1, PRXL2B, PSENEN, PSMB10, PSME2, PSMG3, PSMG3-AS1, PTCD1, PTGR2, PTGS2, PTRH1, PTX3, PURA, PUS7L,
PWAR5, PXMP2, PXMP4, PYCR1, PYGL, PYROXD1, PYROXD2, QNG1, QTRT1, R3HDM4, RAB15, RAB29, RAB2B, RAB3D, RAB5B, RABEP2, RABEPK, RABGGTA, RAC3, RACK1, RAD51AP1, RAD51B, RAD51D, RAD9A, RAMAC,
RASSF7, RBAK, RBAK-RBAKDN, RBBP8, RBIS, RBKS, RBM15B, RBM42, RBM43, RBM45, RBM48, RBM8A, RBX1, RCCD1, RCE1, RCN3, RCOR3, REC8, RECQL, RETREG2, RETSAT, RFC2, RFC4, RFK, RFLNB,
RFNG, RFXANK, RHBDD2, RHOB, RIC8A, RING1, RIT1, RMC1, RMDN1, RMI2, RMND5B, RNASEH1, RNASEH1-DT, RNASEH2A, RNF103-CHMP3, RNF113A, RNF123, RNF187, RNF214, RNF215, RNF217, RNF31, RNF5P1, RNFT1, ROCK1P1,
RPA2, RPAP1, RPAP2, RPL23A, RPL39L, RPL4, RPLP2, RPP25L, RPS27A, RPS28, RPS6KB2, RPS6KL1, RPUSD1, RRAGC, RRN3, RRN3P1, RRN3P3, RRP12, RTL1, RTL8B, RTL8C, RUSF1, RXYLT1, SAMTOR, SAR1B,
SARS2, SAT2, SAXO2, SAXO6, SCAI, SCAND1, SCAND2P, SCARF1, SCARNA2, SCARNA9L, SCCPDH, SCLY, SCNM1, SCO2, SCP2, SCRN2, SCRN3, SDHAF1, SDHAF4, SDHAP1, SDHC, SDHD, SDSL, SEC11C, SEC61B,
SECISBP2, SELENOO, SEMA6B, SEMA6C, SENP8, SEPSECS, SEPTIN7P2, SERGEF, SERTAD4, SERTAD4-AS1, SETD6, SETDB2, SFR1, SFXN2, SFXN4, SGF29, SGK3, SGSH, SGTA, SH2B1, SHKBP1, SHLD2, SHPK, SIDT2, SIN3A,
SIRT2, SIRT3, SIRT5, SIRT6, SLC16A13, SLC16A5, SLC17A5, SLC20A1, SLC22A4, SLC25A12, SLC25A16, SLC25A19, SLC25A20, SLC25A21, SLC25A30, SLC25A39, SLC25A4, SLC25A5-AS1, SLC26A11, SLC26A6, SLC29A2, SLC2A10, SLC30A6, SLC30A9, SLC31A1,
SLC33A2, SLC35A1, SLC35D4, SLC35G1, SLC38A12, SLC38A7, SLC38A9, SLC39A1, SLC39A3, SLC43A1, SLC49A4, SLC52A2, SLC60A2, SLC66A3, SLC67A2, SLC8B1, SLFN5, SLX4, SMARCAL1, SMIM11, SMIM20, SMIM26, SMIM8, SMPD1, SMPD2,
SMYD2, SMYD5, SNAPC5, SNAPIN, SNF8, SNHG11, SNORA10, SNORA13, SNORA16A, SNORA24, SNORA27, SNORA28, SNORA33, SNORA36A, SNORA3A, SNORA44, SNORA48, SNORA49, SNORA50C, SNORA52, SNORA61, SNORA64, SNORA65, SNORA68, SNORA69,
SNORA71A, SNORA71E, SNORA72, SNORA80B, SNORA80E, SNORA81, SNORD100, SNORD102, SNORD104, SNORD105, SNORD110, SNORD116-1, SNORD116-18, SNORD117, SNORD15B, SNORD1A, SNORD1B, SNORD21, SNORD32A, SNORD33, SNORD34, SNORD35B, SNORD38A, SNORD42B, SNORD45B,
SNORD46, SNORD50A, SNORD50B, SNORD52, SNORD56B, SNORD58A, SNORD64, SNORD73A, SNORD8, SNORD82, SNORD83A, SNORD88C, SNORD93, SNORD95, SNRNP25, SNX21, SNX29, SNX32, SNX8, SOD2, SORD, SOX18, SPA17, SPACA5, SPACA6,
SPAG5, SPAG5-AS1, SPC25, SPESP1, SPIN2B, SPIN3, SPOUT1, SPRED3, SRM, SRP54, SRRD, SSNA1, SSR4, ST20-AS1, ST20-MTHFS, STAG3L2, STAG3L4, STAT2, STAT6, STEAP2, STX8, STXBP2, SUMF1, SUOX, SUPT3H,
SUPT4H1, SVBP, SWT1, SYNJ1, SYS1, SYS1-DBNDD2, TACO1, TADA2A, TAF12, TAF13, TAF1A, TAF4B, TAF5, TAF6, TAF6L, TAF8, TAF9B, TANGO6, TAPBPL, TARS2, TAS2R46, TATDN3, TBC1D13, TBC1D19, TBC1D31,
TBC1D7, TBC1D8B, TBCB, TBKBP1, TBL3, TCEAL1, TCEAL3, TCEAL8, TCEAL9, TCN2, TEDC2, TEFM, TEPSIN, TERF2IP, TESK1, TFIP11, TFPT, TGFBI, TGIF2, TGIF2-RAB5IF, THAP5, THAP7, THAP7-AS1, THOC3, THOC5,
THYN1, TICAM1, TIGD2, TIMCC, TIMM17A, TIMM17B, TIMM23, TIMM29, TIMM8B, TIRAP, TK1, TLE5, TMED1, TMEM101, TMEM106A, TMEM106C, TMEM107, TMEM120A, TMEM128, TMEM132A, TMEM134, TMEM141, TMEM147, TMEM161A, TMEM192,
TMEM205, TMEM208, TMEM209, TMEM214, TMEM216, TMEM219, TMEM234, TMEM25, TMEM256, TMEM256-PLSCR3, TMEM35B, TMEM38B, TMEM42, TMEM43, TMEM62, TMEM72-AS1, TMEM9, TMSB10, TMSB15B, TMSB4X, TMT1A, TMTC4, TMX4, TNFRSF14, TOB2P1,
TOMM22, TOMM7, TOP1MT, TOP3A, TOP6BL, TOR1A, TOR1B, TOX4, TP53I13, TP53INP2, TPCN1, TPMT, TPR, TPRG1L, TPRKB, TPRN, TRAF3IP2, TRAIP, TRAPPC13, TRAPPC2B, TRAPPC2L, TRAPPC6B, TRIM14, TRIM21, TRIM22,
TRIM23, TRIM46, TRIM47, TRIM68, TRMO, TRMT10B, TRMT112, TRMT1L, TRNAU1AP, TRPC1, TRPM4, TRPT1, TSC2, TSFM, TSGA10, TSNARE1, TSPAN11, TSPAN31, TSPAN9, TTC27, TTC28, TTC31, TTC38, TTC39B, TTC8,
TTF1, TTI2, TTPAL, TUBB2A, TUBB4B, TUBGCP4, TUG1, TUSC1, TVP23B, TXNL4B, TXNRD1, TYK2, TYW1, TYW1B, U2AF1L4, UBA1, UBE2Q2P1, UBFD1, UBL4A, UBL5, UBL7, UBLCP1, UBR7, UBTF, UBXN2B,
UBXN8, UCP2, UEVLD, UFL1, ULBP3, ULK1, ULK3, UNC119, UNC45A, UNKL, UPF3B, UQCR10, UQCRH, UROD, USE1, USHBP1, USP20, USP27X, USP30, USP40, USP49, USP5, UTP14A, UTP6, VAMP2,
VGLL3, VMA12, VPS11, VPS16, VPS25, VPS33A, VPS53, VWA5A, VWA8, WARS2, WASHC3, WBP1, WDFY2, WDPCP, WDR18, WDR45, WDR48, WDR70, WDR76, WDR83, WDR83OS, WDR90, WDSUB1, WFDC3, WRAP53,
WRAP73, WWOX, XAB2, XPC, XPO5, XRCC1, XYLB, YEATS4, YIF1B, YIPF2, YJU2B, YPEL3, YRDC, ZBED8L, ZDHHC1, ZDHHC12, ZDHHC24, ZDHHC4, ZER1, ZFAND2B, ZFP1, ZFP41, ZFP62, ZFP82, ZFP90,
ZFTRAF1, ZKSCAN4, ZMAT1, ZMAT5, ZMYND12, ZNF132, ZNF14, ZNF155, ZNF17, ZNF18, ZNF181, ZNF182, ZNF2, ZNF222, ZNF224, ZNF225, ZNF227, ZNF230, ZNF234, ZNF248, ZNF25, ZNF252P, ZNF252P-AS1, ZNF253, ZNF256,
ZNF26, ZNF266, ZNF268, ZNF274, ZNF28, ZNF283, ZNF30, ZNF300, ZNF300P1, ZNF302, ZNF318, ZNF321P, ZNF329, ZNF331, ZNF333, ZNF33B, ZNF341, ZNF343, ZNF345, ZNF35, ZNF350, ZNF354B, ZNF354C, ZNF358, ZNF37A,
ZNF37BP, ZNF397, ZNF398, ZNF408, ZNF41, ZNF416, ZNF417, ZNF420, ZNF425, ZNF426, ZNF431, ZNF432, ZNF436, ZNF436-AS1, ZNF438, ZNF44, ZNF440, ZNF45, ZNF461, ZNF487, ZNF502, ZNF510, ZNF514, ZNF517, ZNF519,
ZNF524, ZNF527, ZNF532, ZNF546, ZNF547, ZNF548, ZNF552, ZNF557, ZNF559-ZNF177, ZNF561, ZNF566, ZNF567, ZNF568, ZNF569, ZNF570, ZNF573, ZNF576, ZNF579, ZNF583, ZNF584, ZNF589, ZNF593, ZNF599, ZNF607, ZNF613,
ZNF615, ZNF619, ZNF621, ZNF629, ZNF630, ZNF646, ZNF668, ZNF669, ZNF684, ZNF696, ZNF70, ZNF700, ZNF701, ZNF702P, ZNF738, ZNF74, ZNF740, ZNF747, ZNF761, ZNF765, ZNF77, ZNF777, ZNF778, ZNF780B, ZNF783,
ZNF784, ZNF786, ZNF790, ZNF8, ZNF808, ZNF829, ZNF837, ZNF839, ZNF850, ZNF862, ZNF875, ZNF880, ZNG1B, ZNG1C, ZNG1E, ZSCAN2, ZSCAN20, ZSCAN21, ZSCAN22, ZSCAN26, ZSCAN29, ZSCAN31, ZSWIM3, ZSWIM4, ZWILCH

Gene set: H3K79me2 endothelial cell of umbilical vein hg19
